Organism: Arabidopsis thaliana
Source: Gene Ontology annotations
Aspect: biological process
Evidence codes: IDA direct assay

Genes annotated directly (2):
- LIL3:2 (Chlorophyll A-B binding family protein): acts upstream of or within, IDA PMID:24275650
- LIL3:1 (Chlorophyll A-B binding family protein): acts upstream of or within, IDA PMID:24275650

GO term: positive regulation of phytol biosynthetic process
Any process that activates or increases the frequency, rate or extent of phytol biosynthetic process.
Identifier: GO:1904964
Synonyms: positive regulation of phytol anabolism; positive regulation of phytol biosynthesis; positive regulation of phytol formation; positive regulation of phytol synthesis; up regulation of phytol anabolism; up regulation of phytol biosynthesis
Parent terms: is a positive regulation of lipid biosynthetic process; is a positive regulation of alcohol biosynthetic process; is a regulation of phytol biosynthetic process
Regulates: positively regulates phytol biosynthetic process
